primary cell wall
Homo sapiens, Harmonizome dataset COMPARTMENTS Text-mining Protein Localization Evidence Scores

A plant cell wall that is still able to expand, permitting cell growth. Primary cell walls contain more pectin than secondary walls and no lignin is present. (Gene Ontology, GO_0009530)

Set type: cellular component
Association: protein-cellular component associations from automated text-mining of biomedical literature
Measurement: association by text-mining

Genes (56):
AGPS, CABYR, GNB1L, FSCB, UGDH, MANBA, ARAF, LSM4, EXT1, UXS1, SCARA3, MIOX, EXOC6B, LSG1, XYLT2, GALP, GLA, RPLP1, RBMS2, GALE, UCHL3, CYP51A1, MEOX2, PCTP, ATXN2,
EBF1, MGAT4C, PTMS, MLLT1, GUSB, PEX1, MCRIP2, LYST, CYP20A1, ASNS, AHCY, TP53INP1, MPG, MGAM, PPP1R15A, CA8, PYCR1, ENTPD5, SPAG9, PIN1, CEL, RTN4R, ANXA6, EIF2AK3, RHEB,
ATN1, LGALS7, MGP, CSN2, TGM1, SERPINA4
